# Nfe2 (nuclear factor, erythroid derived 2)

Organism: Mus musculus
Source: RegNetwork

Targets (217):
E4f1, mmu-miR-375-3p, Mir378b, mmu-miR-3060-3p, Mir694, mmu-miR-3070b-5p, mmu-miR-29b-3p, Zfp111, Mir718, mmu-miR-337-3p, mmu-miR-676-3p, mmu-miR-212-5p, Mir1902, mmu-miR-3069-5p, Foxn2, Mapk8, mmu-miR-133a-5p, mmu-miR-344d-2-5p, mmu-miR-19b-3p, Mir713, Rnf14, mmu-miR-1897-5p, Trip4, mmu-miR-20b-3p, mmu-miR-5134-3p,
mmu-miR-29b-1-5p, Asb12, H3f3a, Mir195b, Mir6419, Mir5113, Mir706, mmu-miR-692, mmu-miR-337-5p, Kdm4b, Mir3969, mmu-miR-19b-2-5p, Mir5112, Mir707, Polr2b, mmu-miR-212-3p, Hoxa4, mmu-miR-92a-2-5p, mmu-miR-1298-3p, Asb1, Mir28b, Ubp1, mmu-miR-132-3p, Mir3960, Per1,
mmu-miR-31-5p, mmu-miR-6540-5p, Mir3473e, mmu-miR-1298-5p, mmu-miR-3060-5p, mmu-miR-193a-3p, mmu-miR-3070a-3p, mmu-miR-1957a, mmu-miR-466i-5p, Kdm5d, mmu-miR-1943-3p, mmu-miR-3082-3p, mmu-miR-5615-3p, mmu-miR-1943-5p, Snai1, mmu-miR-29a-5p, Mir717, Gtf2h2, mmu-miR-16-5p, Mir496b, mmu-miR-365-3p, mmu-miR-15a-5p, mmu-miR-384-3p, mmu-miR-3076-5p, mmu-miR-344d-1-5p,
Mir3470b, Mir678, mmu-miR-6540-3p, Zfp219, Tial1, mmu-miR-540-5p, mmu-miR-33-5p, mmu-miR-363-3p, mmu-miR-3088-3p, Csde1, mmu-miR-363-5p, mmu-miR-31-3p, mmu-miR-16-1-3p, Ikbkg, Sirt2, mmu-miR-375-5p, Plrg1, mmu-miR-425-5p, mmu-miR-1247-5p, mmu-miR-122-5p, mmu-miR-133a-3p, mmu-miR-24-2-5p, mmu-miR-33-3p, mmu-miR-22-5p, Mir5114,
Mybbp1a, mmu-miR-133b-5p, Kdm5c, Men1, Mms19, mmu-miR-1897-3p, Aebp1, Pbx4, mmu-miR-676-5p, mmu-miR-27a-3p, mmu-miR-425-3p, Tle6, Zfp764, mmu-miR-23a-5p, Orc2, mmu-miR-3070a-5p, mmu-miR-29a-3p, Gtf2e2, mmu-miR-5617-5p, AW146020, mmu-miR-3079-5p, mmu-miR-3084-5p, Csdc2, Gtf2e1, Ercc8,
mmu-miR-384-5p, mmu-miR-22-3p, mmu-miR-3069-3p, Psmd4, mmu-miR-365-2-5p, mmu-miR-196a-1-3p, mmu-miR-193a-5p, Mll2, mmu-miR-5132-5p, mmu-miR-665-3p, Hcls1, mmu-miR-5615-5p, Polr2d, mmu-miR-1247-3p, Hoxb4, mmu-miR-27a-5p, mmu-miR-1a-3p, mmu-miR-3076-3p, Mir1892, mmu-miR-100-5p, mmu-miR-540-3p, mmu-miR-5134-5p, Mir6240, mmu-miR-20b-5p, Wdr5,
Rbbp5, mmu-miR-3079-3p, Mir6377, Carf, Dlx5, Ash2l, Kat2b, mmu-miR-92a-3p, mmu-miR-671-5p, mmu-miR-206-3p, mmu-miR-3058-3p, Med21, mmu-miR-106a-3p, Ciita, mmu-miR-3082-5p, Sirt1, Ankrd49, mmu-miR-23a-3p, Zfp592, Zscan2, Mir6380, Mir2861, mmu-miR-3070b-3p, mmu-miR-151-5p, mmu-miR-151-3p,
Mir5121, Zfp277, Supt4a, mmu-miR-15a-3p, mmu-miR-466i-3p, mmu-miR-344d-3p, Crebbp, mmu-miR-100-3p, mmu-miR-3084-3p, mmu-miR-106a-5p, Chd4, mmu-miR-1a-2-5p, mmu-miR-206-5p, mmu-miR-24-3p, Mir3472, Tsg101, mmu-miR-133b-3p, mmu-miR-132-5p, mmu-miR-18b-5p, Smarce1, Hif1an, Pdlim4, mmu-miR-196a-5p, mmu-miR-671-3p, mmu-miR-3088-5p,
Zfp292, mmu-miR-5132-3p, Mir3964, mmu-miR-18b-3p, mmu-miR-3092-3p, Zdhhc6, mmu-miR-683, mmu-miR-122-3p, mmu-miR-3092-5p, mmu-miR-5617-3p, mmu-miR-3058-5p, Gtf2h1, Ash1l, Mafk, Mir5119, mmu-miR-665-5p, Dpf2
